Organism: Homo sapiens
Source: miEAA, HMDD precursor

microRNAs (1):
hsa-mir-30d

microRNA set: Pelvic Organ Prolapse
